Organism: Canis lupus familiaris
Source: Gene Ontology annotations
Aspect: biological process
Evidence codes: IEA electronic annotation

Genes annotated directly (1):
- BMPR2 (bone morphogenetic protein receptor type 2): involved in, IEA

GO term: regulation of lung blood pressure
The process that modulates the force with which blood travels through the lungs. The process is controlled by a balance of processes that increase pressure and decrease pressure.
Identifier: GO:0014916
Synonyms: regulation of pulmonary blood pressure
Parent terms: is a regulation of blood pressure
